Organism: Homo sapiens
Source: Enrichr library lncHUB lncRNA Co-Expression
Set type: genes whose expression correlates most with the named gene across public RNA-seq samples
Resource: https://amp.pharm.mssm.edu/lnchub/

Genes (100):
- EMILIN3 (elastin microfibril interfacer 3)
- NKX2-2 (NK2 homeobox 2)
- GAS1 (growth arrest specific 1)
- RAX (retina and anterior neural fold homeobox)
- UBTD2 (ubiquitin domain containing 2)
- DCHS1 (dachsous cadherin-related 1)
- AMELY (amelogenin Y-linked)
- OTX2 (orthodenticle homeobox 2)
- CLEC3B (C-type lectin domain family 3 member B)
- VAT1L (vesicle amine transport 1 like)
- AMPD2 (adenosine monophosphate deaminase 2)
- ZFTA (zinc finger translocation associated)
- LIX1L (limb and CNS expressed 1 like)
- PRND (prion like protein doppel)
- MRC2 (mannose receptor C-type 2)
- TTR (transthyretin)
- LAMA2 (laminin subunit alpha 2)
- TPH1 (tryptophan hydroxylase 1)
- HSPA12B (heat shock protein family A (Hsp70) member 12B)
- NYAP2 (neuronal tyrosine-phosphorylated phosphoinositide-3-kinase adaptor 2)
- TNXB (tenascin XB)
- OR6K2 (olfactory receptor family 6 subfamily K member 2)
- FEV (FEV transcription factor, ETS family member)
- BUB1B (BUB1 mitotic checkpoint serine/threonine kinase B)
- EBF3 (EBF transcription factor 3)
- MEDAG (mesenteric estrogen dependent adipogenesis)
- GPR61 (G protein-coupled receptor 61)
- DDR2 (discoidin domain receptor tyrosine kinase 2)
- TBX18 (T-box transcription factor 18)
- FBLN2 (fibulin 2)
- MFRP (membrane frizzled-related protein)
- RGS7BP (regulator of G protein signaling 7 binding protein)
- GSN (gelsolin)
- KIRREL1 (kirre like nephrin family adhesion molecule 1)
- RSPO2 (R-spondin 2)
- PCOLCE2 (procollagen C-endopeptidase enhancer 2)
- TACR3 (tachykinin receptor 3)
- RD3L (RD3 like)
- LGI1 (leucine rich glioma inactivated 1)
- ROR1 (ROR family WNT receptor 1)
- RBFOX2 (RNA binding fox-1 homolog 2)
- TAFA1 (TAFA chemokine like family member 1)
- CD248 (CD248 molecule)
- PDE6A (phosphodiesterase 6A)
- SLC13A4 (solute carrier family 13 member 4)
- SEMA6C (semaphorin 6C)
- C14orf180 (chromosome 14 open reading frame 180)
- SRPX (sushi repeat containing protein X-linked)
- PLAC9 (placenta associated 9)
- TMEM31 (transmembrane protein 31)
- TRPM3 (transient receptor potential cation channel subfamily M member 3)
- FHIT (fragile histidine triad diadenosine triphosphatase)
- RD3 (RD3 regulator of GUCY2D)
- KCTD12 (potassium channel tetramerization domain containing 12)
- HTR2C (5-hydroxytryptamine receptor 2C)
- ADAMTS5 (ADAM metallopeptidase with thrombospondin type 1 motif 5)
- PLD5 (phospholipase D family member 5)
- NRN1L (neuritin 1 like)
- METTL13 (methyltransferase 13, eEF1A N-terminus and K55)
- ADGRD1 (adhesion G protein-coupled receptor D1)
- C1QTNF2 (C1q and TNF related 2)
- GNB3 (G protein subunit beta 3)
- FAM180B (family with sequence similarity 180 member B)
- FSTL1 (follistatin like 1)
- SLC7A2 (solute carrier family 7 member 2)
- GRP (gastrin releasing peptide)
- EBF1 (EBF transcription factor 1)
- MEOX2 (mesenchyme homeobox 2)
- ABCA4 (ATP binding cassette subfamily A member 4)
- ENPP6 (ectonucleotide pyrophosphatase/phosphodiesterase 6)
- PDE6H (phosphodiesterase 6H)
- EBF2 (EBF transcription factor 2)
- RECK (reversion inducing cysteine rich protein with kazal motifs)
- DCN (decorin)
- ZNF521 (zinc finger protein 521)
- SCARA5 (scavenger receptor class A member 5)
- FBN1 (fibrillin 1)
- ABCA9 (ATP binding cassette subfamily A member 9)
- INSM1 (INSM transcriptional repressor 1)
- PI16 (peptidase inhibitor 16)
- KCNA5 (potassium voltage-gated channel subfamily A member 5)
- BEND3 (BEN domain containing 3)
- EPHA8 (EPH receptor A8)
- FGF16 (fibroblast growth factor 16)
- OCRL (OCRL inositol polyphosphate-5-phosphatase)
- NEUROD2 (neuronal differentiation 2)
- DBN1 (drebrin 1)
- GNAT2 (G protein subunit alpha transducin 2)
- EMILIN2 (elastin microfibril interfacer 2)
- KCNH5 (potassium voltage-gated channel subfamily H member 5)
- RASL11B (RAS like family 11 member B)
- PCDH18 (protocadherin 18)
- SLC18A3 (solute carrier family 18 member A3)
- RFX6 (regulatory factor X6)
- EXOSC7 (exosome component 7)
- OSR1 (odd-skipped related transcription factor 1)
- IQSEC3 (IQ motif and Sec7 domain ArfGEF 3)
- MFAP5 (microfibril associated protein 5)
- LMX1A (LIM homeobox transcription factor 1 alpha)
- TMEM132C (transmembrane protein 132C)

Gene set: LMX1A-AS2
